Organism: Homo sapiens
Source: miEAA, GO Annotations indirect mature

microRNAs (163):
hsa-miR-6827-3p, hsa-miR-549a-3p, hsa-miR-4504, hsa-miR-6737-5p, hsa-miR-4774-5p, hsa-miR-221-3p, hsa-miR-5688, hsa-miR-181b-2-3p, hsa-miR-340-3p, hsa-miR-6883-5p, hsa-miR-4476, hsa-miR-575, hsa-miR-542-3p, hsa-miR-137-3p, hsa-miR-495-3p, hsa-miR-4768-5p, hsa-miR-6876-5p, hsa-miR-6797-5p, hsa-miR-3689b-3p, hsa-miR-887-5p, hsa-let-7d-5p, hsa-miR-98-5p, hsa-miR-186-5p, hsa-miR-30c-1-3p, hsa-miR-6726-3p,
hsa-miR-19a-3p, hsa-miR-1273h-5p, hsa-miR-6747-5p, hsa-miR-6849-3p, hsa-miR-218-5p, hsa-miR-4537, hsa-miR-6131, hsa-miR-20a-5p, hsa-miR-6890-5p, hsa-let-7g-5p, hsa-miR-3689a-3p, hsa-miR-4717-3p, hsa-miR-3202, hsa-miR-6732-3p, hsa-miR-6771-3p, hsa-miR-383-3p, hsa-miR-335-5p, hsa-miR-6875-3p, hsa-miR-5684, hsa-miR-504-5p, hsa-miR-4435, hsa-miR-4420, hsa-miR-6788-5p, hsa-let-7c-5p, hsa-miR-4664-5p,
hsa-miR-146b-5p, hsa-miR-199b-5p, hsa-miR-4305, hsa-miR-6858-3p, hsa-miR-6734-5p, hsa-miR-3663-5p, hsa-miR-149-3p, hsa-miR-30b-3p, hsa-miR-548d-3p, hsa-miR-8053, hsa-miR-4284, hsa-miR-4701-3p, hsa-miR-4500, hsa-miR-3126-5p, hsa-miR-3674, hsa-miR-342-5p, hsa-miR-3689c, hsa-miR-125a-3p, hsa-miR-6129, hsa-miR-5589-3p, hsa-miR-4524b-3p, hsa-miR-6127, hsa-miR-181b-3p, hsa-miR-1288-5p, hsa-miR-1249-5p,
hsa-miR-193b-3p, hsa-miR-4651, hsa-miR-6771-5p, hsa-miR-6499-3p, hsa-miR-5683, hsa-miR-4676-5p, hsa-miR-6819-5p, hsa-miR-4802-3p, hsa-miR-181c-5p, hsa-miR-6848-3p, hsa-miR-6834-5p, hsa-miR-1224-3p, hsa-miR-548ae-3p, hsa-miR-548j-3p, hsa-miR-1294, hsa-miR-4728-5p, hsa-miR-6843-3p, hsa-miR-3179, hsa-miR-4684-5p, hsa-miR-548bb-3p, hsa-miR-6812-5p, hsa-miR-6780a-5p, hsa-miR-6717-5p, hsa-miR-6785-5p, hsa-miR-6875-5p,
hsa-miR-6086, hsa-miR-338-3p, hsa-miR-517-5p, hsa-miR-3155b, hsa-miR-548ah-3p, hsa-miR-4446-5p, hsa-miR-608, hsa-miR-3614-5p, hsa-miR-5587-5p, hsa-miR-764, hsa-miR-3934-5p, hsa-miR-1249-3p, hsa-miR-383-5p, hsa-miR-6809-3p, hsa-miR-7977, hsa-miR-5693, hsa-miR-24-3p, hsa-miR-548ac, hsa-miR-377-5p, hsa-miR-4454, hsa-miR-548z, hsa-miR-3194-5p, hsa-miR-1226-5p, hsa-miR-3190-5p, hsa-miR-484,
hsa-miR-4710, hsa-miR-4777-3p, hsa-miR-6833-3p, hsa-miR-30c-2-3p, hsa-let-7i-5p, hsa-miR-8063, hsa-miR-4680-3p, hsa-miR-1262, hsa-miR-4703-3p, hsa-miR-4746-3p, hsa-miR-202-3p, hsa-miR-548am-3p, hsa-let-7a-5p, hsa-miR-6779-5p, hsa-miR-8065, hsa-miR-1250-3p, hsa-miR-222-3p, hsa-miR-6133, hsa-miR-6799-5p, hsa-let-7b-5p, hsa-miR-6130, hsa-miR-4510, hsa-miR-6736-5p, hsa-let-7e-5p, hsa-miR-4452,
hsa-miR-3155a, hsa-miR-7106-5p, hsa-miR-34a-5p, hsa-miR-425-3p, hsa-miR-548x-3p, hsa-miR-4458, hsa-let-7f-5p, hsa-miR-6801-5p, hsa-miR-548h-3p, hsa-miR-548aq-3p, hsa-miR-548aj-3p, hsa-miR-6746-5p, hsa-miR-4490

microRNA set: positive regulation of dendritic cell cytokine production (GO:0002732)
